negative regulation of pro-B cell differentiation
Homo sapiens, miEAA, miRPathDB GO Biological process mature

microRNAs (2):
- hsa-miR-410-3p
- hsa-miR-9-5p
